Organism: Homo sapiens
Source: ChEA3 tissue library, endocrine glands
Content: genes co-expressed with the factor in samples of this tissue

Co-expressed genes (300):
FRRS1, RP11-444E17.6, SAMTOR, CES3, DBF4, ZNF669, RPL10P1, ETF1P2, FAM186A, SLC5A10, EFCAB3, APC, ZNF100, RP1-278E11.3, RP11-124L9.1, RP11-577N1.2, PMCHL2, ZNF585A, SOCS5P4, DPY19L1P1, RP5-972B16.2, RP11-748H22.1, RP11-142L4.3, FGF4, AC063976.7,
AC138744.2, AC145141.1, PRLHR, GUSBP3, TMEM236, HMGN2P7, CTD-2576F9.1, RPS4XP22, ASB9, AC068137.13, TPTE2P2, SPG21, RPL10AP1, LDLRAD3, AC023491.2, HBZ, ZNF846, WNT7A, RPL7AP30, CYP3A4, DBF4B, ECSIT, AP000936.1, RP11-220D10.1, ZNF470,
TMEM135, FTH1P2, FYB2, C2CD4A, PA2G4P2, FTH1P12, EPM2A, LY9, MED9, MTSS2, RP11-69H7.2, RDH5, SYNJ2BP-COX16, AC107983.4, CTD-2179L22.1, ADIPOR1, RP11-557J10.3, SLC47A2, CTC-454I21.3, KRTAP9-6, TMEM70, ERCC1, MRPL30, NCBP3, SNX29P2,
TDRD3, NACA4P, RP11-74M13.4, ARHGAP4, RPL7AP8, TFPT, OGN, RP11-613M10.8, DELEC1, FLJ42102, RNASEH1, MTCO1P25, BRWD1, GAPDHP70, IMMP1L, MRPS14, MYLK3, ARL6IP6, MYCBP, CABYR, STK17A, NINJ2, AC110926.4, HMGN2P17, MROH8,
MTND6P22, RP11-438J1.1, TAL1, RP11-214O14.1, CTD-2245F17.3, ZNF264, UBBP1, RPS26P11, ELP6, TTC28, NR1H4, SOCS5, ZNF343, RPS20P22, RSPH10B, R3HDM4, GAPDHP58, B4GALT3, RSPH10B2, RNF215, ARHGAP42P4, NCAM1, STYX, POM121L7P, RP11-25I15.1,
FOXN2, TNFRSF9, RP5-864K19.6, ALPP, KIF5C, SETD2, GOT1, MAGI2, CATSPERH, GPR155, NSD3, GSPT1, ZSWIM1, PNMA2, HES2, RP5-827C21.1, AC018738.2, TMEM205, RAB26, ZFPM2, C9orf85, APBA3, ESCO1, CDC34, NFKBID,
ZNF708, RPL23P11, TAFA5, AFG2A, CHTF8, ACKR2, SURF2, ZKSCAN5, SPINK1, PNKD, CTSV, MEI1, TTPAL, NUDCD2, SMOX, PDZK1IP1, ZNF596, FGF5, FBLN7, ZNF841, SRP9P1, ZNF233, RP11-10O17.1, HYKK, B4GALNT2,
ALAS2, SIAH1, RP11-644F5.10, PIAS4, MTRFR, MDS2, ZNF615, ERI1, GTPBP10, ABI1, TTI2, AGO3, MEST, ZNF460, RHPN2, ZNF621, ZCCHC3, ASB11, RP11-371E8.4, SCAI, OLA1P3, FAM133B, SETDB2, NAPA, CDKN2D,
RIOK3, MTATP8P2, CA2, RASSF9, RP11-831H9.11, PCNX1, GAPDHP1, GTF2IP11, ZNF791, TOP3A, MED17, PRR23C, ZNF646, CDR2L, LINC02898, AP1M1, ZNF124, OPHN1, ZNF644, TENT5C, COQ5, AIRIM, RP11-235E17.2, NAV3, SLC25A43,
MIA3, PRR5, GPN2, CTD-3138B18.4, CEACAM8, HUNK, SS18L1, RO60, DIP2C-AS1, KLRD1, DPY19L2P2, BOD1L1, TUBB4AP1, PRAMEF19, SLC16A4, ARPIN, NUP155, FIS1, GUSBP2, AC083899.1, TSPAN31, ADAM29, RP11-296A18.5, TMC2, GALK2,
RP11-507M3.1, HBD, STARD9, MYCBPAP, DET1, CDPF1, AB019441.29, NME1, REL, MKRN1, TMSB15B, FGF13, RP11-420K14.6, TMEM78, ATP5MF, KDM5B, HSP90AB7P, PAXBP1, POFUT1, RGS13, LRRC37A5P, OMD, ZNF345, BNIP3L, AMDHD1,
LRTOMT, BTBD8, YAF2, GAPDHP65, INHBE, TCF7, CCL16, IL21R, USP6NL, MROH7-TTC4, FMC1, CTD-2666L21.2, PPP4R2, ZNF714, ADH4, MLIP, EEF1A1P16, RFX4, LRRC57, TMEM33, ZFP42, IPO5P1, CLN3, HSPB9, RNFT2

Transcription factor: ZNF543 (zinc finger protein 543)
